# GO0030130 clathrin coat of trans golgi network vesicle

Organism: Homo sapiens
Source: miEAA, miRWalk GO mature

microRNAs (21):
- hsa-miR-324-3p
- hsa-miR-1-3p
- hsa-miR-30b-5p
- hsa-miR-92a-3p
- hsa-miR-26b-5p
- hsa-miR-615-3p
- hsa-miR-221-3p
- hsa-miR-4326
- hsa-miR-124-3p
- hsa-miR-16-5p
- hsa-miR-23b-3p
- hsa-miR-106b-5p
- hsa-miR-204-5p
- hsa-miR-503-5p
- hsa-miR-155-5p
- hsa-miR-34a-5p
- hsa-miR-484
- hsa-miR-103a-3p
- hsa-miR-99a-3p
- hsa-let-7e-5p
- hsa-miR-30a-5p
